500 genes up-regulated by SARS-CoV-2 (2 MOI) in human A549 cells transduced with ACE2 vector from GSE147507
Homo sapiens, Enrichr library COVID-19 Related Gene Sets 2021

Study: GSE147507
Set type: gene sets from coronavirus studies: infection signatures, host interactors and screen hits
Resource: https://maayanlab.cloud/covid19/

Genes (464):
KLF7, GUCA1B, IFNB1, ZNF267, ZNF555, ANKRD18A, BHLHE41, TRANK1, NEDD4L, LAMTOR3, GPATCH8, ARC, CD83, IFI6, APOL6, PARP9, TBC1D15, RBM33, BTG1, PHC3, FOS, DMTF1, IP6K2, MCL1, TLK2,
VPS37B, THAP1, DNAH17, ZNF14, PARP12, FILIP1L, ANKRD33B, RB1CC1, SP100, EFNA3, ZNF317, NFKBIE, SALL1, VDR, EPM2AIP1, NBPF10, PIM1, ZNF805, DUSP10, BDKRB2, PRDM1, NRG4, GTPBP1, RASSF8, MXD1,
BTG2, CRY1, ZBTB2, BCL3, PRDM4, IER5, ELL, CDKN2AIP, ETV3, REPIN1, MRPL44, CHMP1B, FERMT3, ZNF654, CEBPB, FNIP1, SRFBP1, CWC25, SFMBT2, NR1D1, ESF1, HELZ2, JUNB, NFKBIA, GPCPD1,
DUSP16, ANKRD49, GDF15, FOSB, ZNF337, RICTOR, NAV3, OASL, EFNA1, NFKB1, TNFAIP8, MORC3, ALOXE3, PARP14, NFAT5, ZNF484, POU2F1, NPTX1, TRAF1, PLD6, EIF1B, CCDC174, ZNF79, PPM1K, MAP3K8,
RLF, ZNF778, SETD5, NR4A1, SCAF8, CLK1, LTB, BBC3, CCL2, JMJD1C, SLC9A8, CSTF3, SAMD9, IFI16, ZIC5, ZNF107, RBM48, ADM5, ICAM1, PNRC1, USP37, KDM6B, ISG20, GADD45A, PNN,
USP18, TICAM1, TAF1D, ATF3, STK40, UBE2B, RLIM, ZNF24, ISG15, NFKB2, UTP3, OGFR, RSF1, TAB2, IFI44, ZNF160, ZC3H12A, OAS1, IFIT2, WRAP53, CCNT1, HCFC2, HIVEP1, RAB30, SDC4,
ATF4, B3GALNT2, KLF4, ZNF292, ZC3H4, BHLHE40, APOBEC3F, FOXJ3, CPEB4, YOD1, ZBTB21, TET3, DDX60L, IFIT3, RND1, B3GNT5, NSRP1, PTGS2, NLRC5, BIRC3, KANSL1, TRIM21, SOCS3, FRS2, EGR1,
TSC1, ODC1, IRF2, ZNF143, DDX60, ITSN2, ZEB2, PSD3, EPC1, CASP8, THAP3, ASXL1, ZNF721, PER2, CCL20, MYSM1, SERTAD3, POU2F2, EREG, NRIP1, RIGI, ETS2, PPIL4, CXCL2, VEZF1,
WTAP, CXCL3, ANKRD12, ZNF34, BCL2A1, IFRD1, ZCCHC3, ZNFX1, TIPARP, PDE4B, PURB, CXCL1, IFIT5, NFIL3, MED13, DBP, THUMPD2, IFIT1, HDX, NIPAL4, TET2, CASP10, PLEKHF2, ZNF830, SP110,
PPP1R15B, ARL14, RNF185, ZNF77, PCF11, CREBRF, COL2A1, MED26, PIBF1, BATF2, MEX3C, GOLGA7B, CCNL1, PTBP2, ARRDC3, INO80D, USPL1, AEN, NAV2, TGM2, FAM8A1, RBAK, MX1, CYTH1, CLEC4E,
HNRNPH3, VAMP2, ZNF12, GRHL1, EAF1, GPBP1, CNOT4, IL6, ABL2, IER3, IFIH1, IRAK2, STAT2, PER1, SAMD9L, LIF, KDM6A, ZBTB10, PNISR, BCL10, IRF7, RAP2B, DUSP1, HLA-F, KLF10,
GZF1, KAT6A, XRN1, SMURF1, ZNF567, ZNG1B, RNF19B, ARMCX3, INHBA, PRPF38B, CTDSP2, SMCHD1, FBXW7, IFI27, PPTC7, GEM, IRF1, PATL1, SLC12A7, FOXC2, DIRAS1, PPM1D, MITD1, DNTTIP2, SFSWAP,
CELF1, SCAF4, HIC2, DDIT3, RBBP6, USP36, SPHK1, INTS6, RBPJ, TRIM38, DNAJC27, OTUD3, UTP15, NKX3-1, CRTC2, PDRG1, MSL1, DIDO1, NFKBIB, ARL4D, ZNF57, UBXN7, BIRC2, JUN, CEP350,
MOAP1, USP42, IL11, EZH1, FLCN, CREB5, ZRSR2, NFE2L2, DIP2C, ZNF641, NFKBIZ, ZNF627, TBC1D22B, BTN2A1, MIER1, SLC25A28, PPP1R15A, IL20RB, ZNF281, ICAM5, MED1, PARP10, SETX, PNPT1, SENP7,
PPP4R4, ARL5B, CD274, TDRD7, ARID4B, PML, NFKBID, MYNN, CCNT2, CLASRP, FOXN2, IER2, SMARCA4, IL1A, HSF2, SNIP1, REL, PHLDA1, SOCS1, ABTB2, MAFF, DRD1, SELE, GPBP1L1, ZSCAN12,
MAFG, PPP4R2, DCP1A, TNFAIP3, USP15, NOC3L, RELB, PRX, HIVEP2, ZFP36L1, KLF6, TBK1, CD55, TANK, HES1, SERTAD2, MDM4, THEMIS2, SPOCK2, CD200R1, ZBTB17, CLK4, KLF11, PLSCR1, YY1AP1,
CYLD, SIX4, MSX2, GTF2B, HLA-B, HBP1, YTHDC1, CDKN1B, ARID3B, CRKL, HERC5, PRR14, SEMA4B, CHD2, ZBTB43, ZCCHC2, TNFRSF9, PIM3, AEBP2, ZC3H11A, ZNF211, WEE1, ZNF764, KDM5B, REC8,
ZNF436, ZC3H12C, OAS3, MB21D2, ZFP36, PLEKHG2, IFITM1, NECAP1, OTUD1, TRIM25, RBM39, TCF7L2, RNF6, POGZ, CSRNP1, MED9, SOX9, MSL2, ZNF462, PPP1R10, DUSP8, ZFC3H1, SON, PIGA, ADNP2,
MCTP1, FOSL1, RSRC2, PER3, USP43, CHIC2, RPL22L1, ZNF7, ZNF639, SKIL, NRBF2, RBM15, IKZF5, CMPK2
